GO term: glyceraldehyde-3-phosphate dehydrogenase (NAD+) (phosphorylating) activity
Species: Bos taurus
Database: Gene Ontology annotations
Description: Catalysis of the reaction: D-glyceraldehyde 3-phosphate + phosphate + NAD+ = 3-phospho-D-glyceroyl phosphate + NADH + H+.
Identifier: GO:0004365
Parent terms: is a glyceraldehyde-3-phosphate dehydrogenase (phosphorylating, [NAD(P)+] ) activity
Aspect: molecular function
Evidence codes: IBA biological aspect of ancestor; IEA electronic annotation; ISS sequence or structural similarity

Genes annotated directly (2):
- GAPDH (glyceraldehyde-3-phosphate dehydrogenase): enables, IEA; ISS; IBA
- GAPDHS (glyceraldehyde-3-phosphate dehydrogenase, spermatogenic): enables, IEA; IBA
